Organism: Macaca mulatta
Source: Gene Ontology annotations
Aspect: biological process
Evidence codes: IEA electronic annotation

Genes annotated directly: involved in, IEA (4):
- EFEMP2 (EGF containing fibulin extracellular matrix protein 2)
- COLGALT1 (collagen beta(1-O)galactosyltransferase 1)
- RB1 (RB transcriptional corepressor 1)
- TNXB (tenascin XB)

GO term: positive regulation of collagen fibril organization
Any process that activates or increases the frequency, rate or extent of collagen fibril organization.
Identifier: GO:1904028
Synonyms: positive regulation of collagen fibril organisation; positive regulation of fibrillar collagen organization; up regulation of collagen fibril organisation; up regulation of collagen fibril organization; up regulation of fibrillar collagen organization; up-regulation of collagen fibril organisation
Parent terms: is a positive regulation of extracellular matrix organization; is a regulation of collagen fibril organization
Regulates: positively regulates collagen fibril organization
